retina vasculature morphogenesis in camera-type eye
Gallus gallus, Gene Ontology annotations

The process in which the vasculature of the retina is generated and organized.

Identifier: GO:0061299
Synonyms: retinal vasculature morphogenesis
Parent terms: is a anatomical structure morphogenesis; part of retina vasculature development in camera-type eye
Child terms with annotated genes: retinal blood vessel morphogenesis (4)
Aspect: biological process
Evidence codes: IBA biological aspect of ancestor; IEA electronic annotation

Genes annotated directly (1):
- FZD4 (frizzled class receptor 4): involved in, IBA; IEA

Further genes annotated to more specific terms (3):
- CYP1B1 (cytochrome P450 family 1 subfamily B member 1)
- LRP5 (LDL receptor related protein 5)
- COL4A1 (collagen type IV alpha 1 chain)
